Compound: CARBAZOLE
Species: Homo sapiens
Database: DSigDB
Evidence: PubChem bioassay activity

Targets (1):
- PAFAH1B2 (platelet activating factor acetylhydrolase 1b catalytic subunit 2)
